Organism: Escherichia coli K-12
Source: Gene Ontology annotations
Aspect: molecular function
Evidence codes: EXP inferred from experiment; IDA direct assay; IEA electronic annotation; IMP mutant phenotype; IPI physical interaction; NAS non-traceable author statement

Genes annotated directly (6):
- acpP (acyl carrier protein): enables, IMP PMID:12057197
- lpp (murein lipoprotein): enables, NAS PMID:4575979; IEA
- msbA (ATP-binding lipopolysaccharide transport protein): enables, IDA PMID:18344567
- ompF (outer membrane porin F): enables, IDA PMID:29891712
- poxB (pyruvate oxidase): enables, IDA PMID:3545288; IEA
- tatA (twin arginine protein translocation system - TatA protein): enables, EXP PMID:12427031; EXP PMID:21683683

Complexes and other annotated entities (1):
- MsbA transporter complex: enables, IPI PMID:18344567

Further genes annotated to more specific terms (19):
- aceF (pyruvate dehydrogenase E2 subunit)
- bamE (outer membrane protein assembly factor BamE)
- cusC (copper/silver export system outer membrane channel)
- fadD (long-chain-fatty-acid--CoA ligase)
- fadR (DNA-binding transcriptional dual regulator FadR)
- hmp (nitric oxide dioxygenase)
- lptA (lipopolysaccharide transport system protein LptA)
- lptE (lipopolysaccharide assembly protein LptE)
- lpxB
- matP (macrodomain Ter protein)
- mlaD (intermembrane phospholipid transport system, substrate binding protein MlaD)
- murJ
- nhaA (Na(+):H(+) antiporter NhaA)
- pspA (phage shock protein A)
- pssA (phosphatidylserine synthase)
- skp (periplasmic chaperone Skp)
- sucB (2-oxoglutarate dehydrogenase E2 subunit)
- ubiG (bifunctional 3-demethylubiquinone-8 3-O-methyltransferase and 2-octaprenyl-6-hydroxyphenol methylase)
- zapE (cell division protein ZapE)

GO term: lipid binding
Binding to a lipid.
Identifier: GO:0008289
Parent terms: is a binding
Child terms with annotated genes: lipopolysaccharide binding (4); fatty acid binding (4); phospholipid binding (10); diacylglycerol binding (1); fatty acid derivative binding (1)
